Chronic Myeloid Leukemia CML
Homo sapiens, Enrichr library MAGMA Drugs and Diseases

Set type: genes mapped to variants associated with a trait
Resource: https://github.com/nybell/drugsets/tree/main/DATA/GENESETS

Genes (23):
- ABL1 (ABL proto-oncogene 1, non-receptor tyrosine kinase)
- BCR (BCR activator of RhoGEF and GTPase)
- CAMK1D (calcium/calmodulin dependent protein kinase ID)
- CAMK2G (calcium/calmodulin dependent protein kinase II gamma)
- CDK2 (cyclin dependent kinase 2)
- EGFR (epidermal growth factor receptor)
- FRK (fyn related Src family tyrosine kinase)
- FYN (FYN proto-oncogene, Src family tyrosine kinase)
- HCK (HCK proto-oncogene, Src family tyrosine kinase)
- LYN (LYN proto-oncogene, Src family tyrosine kinase)
- MAP2K1 (mitogen-activated protein kinase kinase 1)
- MAP2K2 (mitogen-activated protein kinase kinase 2)
- MAP3K2 (mitogen-activated protein kinase kinase kinase 2)
- MAP4K5 (mitogen-activated protein kinase kinase kinase kinase 5)
- SIK1 (salt inducible kinase 1)
- SIK2 (salt inducible kinase 2)
- SIK3 (SIK family kinase 3)
- SRC (SRC proto-oncogene, non-receptor tyrosine kinase)
- STK10 (serine/threonine kinase 10)
- STK24 (serine/threonine kinase 24)
- STK4 (serine/threonine kinase 4)
- TNK2 (tyrosine kinase non receptor 2)
- TXK (TXK tyrosine kinase)
